Organism: Homo sapiens
Source: miEAA, MNDR precursor

microRNAs (48):
hsa-let-7b, hsa-mir-1-1, hsa-mir-1-2, hsa-mir-1181, hsa-mir-1184-1, hsa-mir-122, hsa-mir-124-2, hsa-mir-124-3, hsa-mir-142, hsa-mir-149, hsa-mir-151a, hsa-mir-155, hsa-mir-16-1, hsa-mir-16-2, hsa-mir-196a-1, hsa-mir-196b, hsa-mir-1972-1, hsa-mir-199a-1, hsa-mir-199a-2, hsa-mir-203a, hsa-mir-20a, hsa-mir-21, hsa-mir-23a, hsa-mir-24-1, hsa-mir-24-2,
hsa-mir-27a, hsa-mir-296, hsa-mir-29a, hsa-mir-29b-1, hsa-mir-29b-2, hsa-mir-29c, hsa-mir-30a, hsa-mir-30b, hsa-mir-30c-1, hsa-mir-30c-2, hsa-mir-30d, hsa-mir-34a, hsa-mir-371a, hsa-mir-431, hsa-mir-448, hsa-mir-449a, hsa-mir-451a, hsa-mir-486-1, hsa-mir-491, hsa-mir-509-1, hsa-mir-638, hsa-mir-663a, hsa-mir-664a

microRNA set: Hepatitis C
